Organism: Homo sapiens
Source: Gene Ontology annotations
Aspect: biological process
Evidence codes: IBA biological aspect of ancestor; IDA direct assay; IEA electronic annotation; IGI genetic interaction; IMP mutant phenotype; ISS sequence or structural similarity

Genes annotated directly (15):
- BCL2 (BCL2 apoptosis regulator): involved in, IDA PMID:11684014
- BCL2L1 (BCL2 like 1): involved in, IDA PMID:12011449; IDA PMID:21567405
- DDX3X (DEAD-box helicase 3 X-linked): involved in, IMP PMID:21883093
- G2E3 (G2/M-phase specific E3 ubiquitin protein ligase): involved in, IBA
- HERPUD1 (homocysteine inducible ER protein with ubiquitin like domain 1): involved in, IGI with SNCA PMID:22045699
- MIR132 (microRNA 132): involved in, ISS (part of negative regulation of cellular response to oxidative stress)
- MIR17 (microRNA 17): involved in, ISS
- MMP9 (matrix metallopeptidase 9): involved in, IMP PMID:22984561
- NOC2L (NOC2 like nucleolar associated transcriptional repressor): involved in, IMP PMID:16322561
- NOL3 (nucleolar protein 3): involved in, IBA
- PINK1 (PTEN induced kinase 1): involved in, IDA PMID:15087508
- PLAUR (plasminogen activator, urokinase receptor): involved in, IMP PMID:22984561
- PPIF (peptidylprolyl isomerase F): involved in, IMP PMID:19228691
- SRC (SRC proto-oncogene, non-receptor tyrosine kinase): involved in, IMP PMID:19767770; IBA
- URI1 (URI1 prefoldin like chaperone): involved in, IMP PMID:17936702; IBA

Genes annotated directly: involved in, IEA (4):
- AKT1 (AKT serine/threonine kinase 1)
- HYOU1 (hypoxia up-regulated 1)
- OPA1 (OPA1 mitochondrial dynamin like GTPase)
- PARL (presenilin associated rhomboid like)

Further genes annotated to more specific terms (84):
- MAGEA3 (MAGE family member A3)
- ING2 (inhibitor of growth family member 2)
- SNAI1 (snail family transcriptional repressor 1)
- HSPA1A (heat shock protein family A (Hsp70) member 1A)
- CREB3L1 (cAMP responsive element binding protein 3 like 1)
- SOD2 (superoxide dismutase 2)
- CREB3 (cAMP responsive element binding protein 3)
- INS (insulin)
- SYVN1 (synoviolin 1)
- WNT1 (Wnt family member 1)
- PTTG1IP (PTTG1 interacting protein)
- BCL2L12 (BCL2 like 12)
- NME5 (NME/NM23 family member 5)
- CCAR2 (cell cycle and apoptosis regulator 2)
- PARK7 (Parkinsonism associated deglycase)
- IKBKG (inhibitor of nuclear factor kappa B kinase regulatory subunit gamma)
- CDKN2D (cyclin dependent kinase inhibitor 2D)
- ACKR3 (atypical chemokine receptor 3)
- ARHGEF2 (Rho/Rac guanine nucleotide exchange factor 2)
- TMBIM6 (transmembrane BAX inhibitor motif containing 6)
- GATA4 (GATA binding protein 4)
- ARMC10 (armadillo repeat containing 10)
- IL10 (interleukin 10)
- FYN (FYN proto-oncogene, Src family tyrosine kinase)
- EPO (erythropoietin)
- ATAD5 (ATPase family AAA domain containing 5)
- YBX3 (Y-box binding protein 3)
- RACK1 (receptor for activated C kinase 1)
- MUC1 (mucin 1, cell surface associated)
- TRIM32 (tripartite motif containing 32)
- PRKN (parkin RBR E3 ubiquitin protein ligase)
- DDIAS (DNA damage induced apoptosis suppressor)
- CXCL12 (C-X-C motif chemokine ligand 12)
- KDM1A (lysine demethylase 1A)
- PIK3CB (phosphatidylinositol-4,5-bisphosphate 3-kinase catalytic subunit beta)
- WFS1 (wolframin ER transmembrane glycoprotein)
- FGF2 (fibroblast growth factor 2)
- BAG5 (BAG cochaperone 5)
- MARCHF7 (membrane associated ring-CH-type finger 7)
- LRRK2 (leucine rich repeat kinase 2)
- TXNDC12 (thioredoxin domain containing 12)
- TPT1 (tumor protein, translationally-controlled 1)
- TAF9B (TATA-box binding protein associated factor 9b)
- TRIAP1 (TP53 regulated inhibitor of apoptosis 1)
- ATF4 (activating transcription factor 4)
- TMEM161A (transmembrane protein 161A)
- XBP1 (X-box binding protein 1)
- CD44 (CD44 molecule (IN blood group))
- PPEF1 (protein phosphatase with EF-hand domain 1)
- TAF9 (TATA-box binding protein associated factor 9)
- SELENOS (selenoprotein S)
- TRAP1 (TNF receptor associated protein 1)
- PPIA (peptidylprolyl isomerase A)
- MIR133A1 (microRNA 133a-1)
- MAPK7 (mitogen-activated protein kinase 7)
- ZNF385A (zinc finger protein 385A)
- MDM2 (MDM2 proto-oncogene)
- MIR19A (microRNA 19a)
- CA3 (carbonic anhydrase 3)
- MIR195 (microRNA 195)
- SFRP2 (secreted frizzled related protein 2)
- MDM4 (MDM4 regulator of p53)
- PYCR1 (pyrroline-5-carboxylate reductase 1)
- NONO (non-POU domain containing octamer binding)
- DNAJA1 (DnaJ heat shock protein family (Hsp40) member A1)
- CTNNB1 (catenin beta 1)
- HSPB1 (heat shock protein family B (small) member 1)
- ENO1 (enolase 1)
- PTPN1 (protein tyrosine phosphatase non-receptor type 1)
- MIR92A1 (microRNA 92a-1)
- SNAI2 (snail family transcriptional repressor 2)
- MAP2K1 (mitogen-activated protein kinase kinase 1)
- CLU (clusterin)
- CD74 (CD74 molecule)
- NFE2L2 (NFE2 like bZIP transcription factor 2)
- MIF (macrophage migration inhibitory factor)
- PTGS2 (prostaglandin-endoperoxide synthase 2)
- MIR29B1 (microRNA 29b-1)
- HIF1A (hypoxia inducible factor 1 subunit alpha)
- HTRA2 (HtrA serine peptidase 2)
- FBXO7 (F-box protein 7)
- MIR21 (microRNA 21)
- FZD1 (frizzled class receptor 1)
- SIRT1 (sirtuin 1)

GO term: negative regulation of intrinsic apoptotic signaling pathway
Any process that stops, prevents or reduces the frequency, rate or extent of intrinsic apoptotic signaling pathway.
Identifier: GO:2001243
Synonyms: negative regulation of intrinsic apoptotic pathway; negative regulation of intrinsic apoptotic signalling pathway; negative regulation of mitochondrial-mediated apoptotic pathway
Parent terms: is a negative regulation of intracellular signal transduction; is a negative regulation of apoptotic signaling pathway; is a regulation of intrinsic apoptotic signaling pathway
Regulates: negatively regulates intrinsic apoptotic signaling pathway
Child terms with annotated genes: negative regulation of oxidative stress-induced intrinsic apoptotic signaling pathway (35); negative regulation of intrinsic apoptotic signaling pathway in response to osmotic stress (4); negative regulation of intrinsic apoptotic signaling pathway in response to DNA damage (28); negative regulation of endoplasmic reticulum stress-induced intrinsic apoptotic signaling pathway (19); negative regulation of intrinsic apoptotic signaling pathway by p53 class mediator (22); negative regulation of hypoxia-induced intrinsic apoptotic signaling pathway (7); negative regulation of nitrosative stress-induced intrinsic apoptotic signaling pathway (2)
